# respiratory epithelium

Organism: Homo sapiens
Source: Harmonizome dataset TISSUES Experimental Tissue Protein Expression Evidence Scores
Set type: tissue
Association: protein-tissue associations by integrating evidence from experimental studies
Measurement: association by data aggregation

Epithelium of the respiratory portion of the bronchial tree. (BRENDA Tissue and Enzyme Source Ontology, BTO_0000419)

Genes (159):
S100A2, NPM1, RPS15A, PGAM4, IER3, RTN4, SLC25A3, PDLIM1, LAMC2, RPL41, LDHA, RPS11, RPS13, COX7A2, EEF2, HINT1, RPL36A, TMA7, NDRG1, RPS3A, NME2, NUP210L, KIF23, CD63, MYL6B,
RPL39, RPL34, RPL35, RPL32, RPL30, TGFBI, YWHAZ, RPL27A, PGAM1, EML6, TUBB6, RPLP1, RPLP0, HIF1A, RPS16, RPS15, SLC25A5, HSPA5, HSP90AA1, DSTN, RPS27A, TUBA4A, PRG1, COX8A, RPS7,
RPS6, TPT1, RPL23, RPL27, RPL24, RPL28, RPS8, RPS9, RPS5, FGFBP1, ARPC2, RPS26P6, POLR2L, TMSB4XP8, VIM, SNX22, RPS18, RPS19, RPS14, RPL14, RPL17, ATP5PB, FAU, MIF, PLEKHA7,
SAT1, MORF4L2, RPL19, RPL11, RPL10A, CALM2, RPS21, RPS28, RPS29, TMSB4X, COX6A1, RPL8, RPL9, RPL6, RPL4, RPL5, RACK1, FTH1, S100A11, S100A10, S100A14, CSTA, B2M, RPS23, RPS25,
RPS24, DDIT4, ENO1, FKBP1C, RPL17P9, RPL18A, LAMB3, SERPINB5, SNRPD2, PPA1, YBX1, UBA52, YWHAQ, PPIB, FDFT1, RPL37A, KRT6A, RPS26, CLIC1, H3-5, ATP5F1A, DDAH2, SPINT2, EEF1B2, PLS3,
CSTB, RHOA, RBFOX2, RPL37, TXNDC17, FLOT1, MYL6, ATP5MC3, LGALS3, LGALS1, S100A8, EIF1, S100A5, TXN, ANXA1, CHCHD2P9, KRT5, H2AZ1, G0S2, CAV1, ATP5F1B, ATP5F1E, KRT17, KRT14, KRT19,
TMSB10, MYL12A, ANXA8L1, UBB, UBC, LONP1, UQCRH, EIF3L, RPL35A
